# Prostate_Haudenschild04_8genes

Organism: Homo sapiens
Source: GeneSigDB
Tissue: Prostate
Study organism: Human
Platform: affy_U133Plus2
Source paper: PMID 15548695, Table3b1

Table 3b. Cell cycle and Id proteins down-regulated by BMP-6

Genes (6):
CDK10, CDKN1B, CDKN1C, PAK4, PAK6, PAK6-AS1
